# AC084219.4

Organism: Homo sapiens
Source: miEAA, NPInter mature

microRNAs (17):
hsa-miR-374a-3p, hsa-miR-613, hsa-miR-3167, hsa-miR-190a-5p, hsa-miR-493-5p, hsa-miR-218-1-3p, hsa-miR-299-3p, hsa-miR-374b-3p, hsa-miR-190b-5p, hsa-miR-381-3p, hsa-miR-4306, hsa-miR-876-5p, hsa-miR-185-3p, hsa-miR-4644, hsa-miR-300, hsa-miR-758-3p, hsa-miR-379-3p
